Organism: Homo sapiens
Source: Enrichr library Rummagene transcription factors
Set type: gene sets mined from supplementary tables of open-access papers
Resource: https://rummagene.com/

Genes (634):
CNP, SV2C, SLC4A3, LSAMP, KIF2A, APP, SKI, ATP6AP1, NCBP1, POLB, ARL3, LAPTM4A, CCN2, LIAS, PITPNM3, RIT1, TOLLIP, NADK2, GMDS, ASH2L, CCT2, RBBP5, APLP2, AP2B1, DGKB,
MICU3, TXN, THAP4, ANXA2, RWDD3, NAV3, MFAP3L, CNBP, JAG2, INPP5A, DHX40, RGMB, SLC13A3, NAA35, RFC3, CRELD1, DNAJC21, TBC1D1, HMGCS1, CAP2, TMEM64, MRPL35, MTRF1L, GRIA4, KLHL2,
DLGAP4, DGKK, PHPT1, KLHL5, RBM12, FAM20B, B4GALT2, TBCE, COMMD2, GGACT, SRD5A2, METTL26, ABCG4, PCDH8, LMO2, PPP1CC, YPEL5, SPAST, GLRB, PGBD5, B9D1, SLC44A1, PDP1, GRB14, RTN1,
MOCS2, PPIF, HNRNPAB, IRF2BP2, SCPEP1, SLC6A11, IDH1, TXNDC12, CAMK2B, CENPP, CCNK, CASP9, FAM174B, STX17, PCCA, TRAF3, FNIP2, PDIA4, RPL30, COX7A2, GNG10, SLC2A13, CTTNBP2, SDCCAG8, PIP5K1C,
SEZ6L, TIPE3, NONO, DOP1B, CRIP2, RBM39, RAB3C, CAMTA1, SF3B6, AZIN1, DOC2B, FGF10, COL1A2, MDH2, FBXW4, ANKH, RCOR1, FCHO2, COX19, KBTBD11, TATDN3, XRN2, RANBP3, PCDH17, GNA11,
EFNB2, SYT17, CCDC28A, DCTN3, KCNK15, GBE1, SRP68, GNS, MCTS1, RPP38, WDR86, POLK, CORO1C, COX7C, CCNH, PEX14, DDX20, ARHGAP17, UAP1, PCGF6, SAV1, SNX24, TFRC, PEMT, ST8SIA5,
NME2P1, RASA3, EXOSC2, RIC3, ABHD3, PRKAA1, CHD2, ELOVL4, UBE2D1, EPHB2, RAPGEF5, FBXO2, MIER3, SPAG9, TFAM, MCMBP, SYNE1, RNF223, MAGI3, SYNCRIP, TLN1, GART, ST6GAL1, FUBP1, HNRNPDL,
HDAC4, RHOBTB3, CDH8, PMM2, EEF1B2, MMD, IL18, SPATA7, WSCD1, PLEKHD1, RAB27A, AKAP11, KCNG1, MED6, SP3, GABRG3, SLC6A13, GRM1, RUVBL1, AOX1, SMIM14, LYPD1, DGAT2, CLDN12, ANKRD9,
CEP95, WAC, SAP130, KLHL20, RIMS2, NPY2R, ADIPOR1, RGP1, IRF2BPL, DBNDD2, CDH11, FZD4, TBL1XR1, ELMOD1, ATP1B1, UBE2G1, SPRED1, GRIA2, LMO7, CENPK, WDR17, CDKN1B, GNAQ, NEUROD6, JARID2,
TLCD2, CD80, CD2AP, DMAP1, TMX1, ERGIC3, ACOT7, PACRGL, ATP6V1E1, MEMO1, RPF2, GTF2H5, TGS1, TENM1, SHOC2, ADAMTSL3, VAMP1, TMX4, PPFIA4, TMEM200B, CDC42BPA, MAFB, AP3M2, GPATCH11, HPRT1,
MICOS10, UHRF2, MAPK10, CSGALNACT2, CHMP5, LARP1, DAGLB, EPG5, RAD21, PTPRR, ACP2, HACD3, CDKN2C, GLUL, RIMBP2, ADPRS, PHLPP2, EEF1A1, MMP24, NTS, MIF4GD, GULP1, ABLIM1, SMC5, GRIN2A,
UQCRC2, GAD2, MAP2K5, CNOT6, ARL6, ATP1B3, ACD, SLC30A6, EIF2AK3, DMXL1, FBXO28, HSF2, KLHL14, CNN3, PCMT1, PLPBP, GAS2, TP53BP2, EEA1, CDA, VDAC2, PCF11, ADK, ANXA7, IGFBP7,
RAP1A, ABCB10, ARL6IP5, CHGA, MACO1, HTR1D, COPB2, ILKAP, ADCYAP1, CLDN11, ITIH2, WLS, ASTN1, CNEP1R1, BASP1, COCH, ETV1, IDNK, EMC2, GTF2H1, POMGNT1, ANO5, ANXA2P2, SERGEF, DPY19L4,
TSLIG1, TLNRD1, AP2M1, SAR1B, DNAL1, COX7A2P2, CELF4, CTTNBP2NL, RAB7A, EFEMP1, CD164, VPS39, CREB3L1, ZW10, ATP6V0E2, ARFGEF2, PTPRD, TRPS1, CISD1, DDHD1, DYNC1I1, LONP2, DGKI, CASR, C2CD5,
RWDD1, GMPS, ETNK1, FASTK, NME1-NME2, GPR37L1, ADGRB3, MPLKIP, H1-0, QPCT, SLITRK5, FGF14, GK5, STMN1, CHSY1, TIMMDC1, WDR36, PGAM5, PDCD6, SPPL3, ZBTB18, ZNF598, GLRA2, MAP4K3, GRINA,
PFN2, GABRA2, PLK2, PPP2R2B, NPY, PPT1, TMSB4X, BCL2L1, MALSU1, PHB2, INIP, COA7, PPP1R12B, B4GALT6, TMEM167A, ANLN, HMGCR, STAU1, CDADC1, RFK, SLC16A6, STRN, FAIM2, NID1, KCTD10,
SLC35B3, GLDC, UBE2Q2, UBE3A, SNCA, BEND3, STX12, LCP1, ARFGAP3, BAG3, CMAS, ATP6V1H, MAPK8IP3, VPS25, SMAP2, PARP1, SCLY, GAPDH, RAF1, CLSTN2, SNX30, PDGFRA, ZNF830, HSPBAP1, SEC31A,
NDUFA6, HTATSF1, TPBG, TMEM37, RPA1, DPH7, LRCH1, SH3GL2, ANKRA2, EIF4EBP1, RAD51AP1, GABRA4, NTRK2, LIN7A, SLC9A2, GDA, GOLGB1, HACD2, WDCP, RBFOX1, EIF2B2, ACAD11, MEI4, CCNI, MANEAL,
PDE8B, SFI1, HEMK2, SELENOP, ARNT2, MAPKAP1, DPYSL2, SLC2A12, SYNDIG1L, DGKZ, MZT1, MYH10, RNF214, CRMP1, EEF1A1P5, GRB2, PIP4P2, SFRP2, ADCK2, MCUB, KIF1B, TBC1D2B, COX20, BECN1, TBCA,
NDUFA10, ADSL, E2F6, ESRRG, GLYR1, ASS1, USP3, PPP2R3B, UCHL1, USP10, HDAC3, DLG5, USP46, MICU1, NPDC1, CLCN3, PRELP, NDNF, TTC4, SERINC1, GMFB, PLXNC1, DLG3, DDX59, UBE2B,
MRPS34, TMEM178A, CERS5, ACADSB, ARHGEF7, PHB1, ECPAS, SHC3, REEP5, SERINC3, VASH1, PDE2A, CAMK1D, AIF1L, NSA2, TNFAIP8, RAB33B, EIF2D, ATP5MC3, MMD2, ABHD17B, NEFL, RANBP3L, PLCL2, NIM1K,
SLC18B1, MCTP1, RAB3IL1, MAP1LC3A, UNC13B, CERT1, CAMKK2, APPL1, PGM5, NRXN1, DELE1, DTYMK, TMEM222, SLC25A16, NUCLEOLIN, PRKAR2B, PPFIA1, LRP6, RALYL, FSTL5, DOCK4, STAU2, KLHL22, TTYH3, BOK,
RNF182, COL14A1, SCAMP5, CACNB2, SDHAF3, COMMD10, EPB41L2, TENM2, ACTN1, YWHAH, YRDC, GOLPH3, NUP37, RHOB, SPRING1, SLC20A2, FAM89A, FAM181B, ENKUR, PDGFA, CTSD, TRIM8, ALDH7A1, LMBRD2, ADCYAP1R1,
NINJ2, PRDX1, MRPS7, MBP, PTTG1IP, CAPZB, BCKDHB, PDIK1L, CDKL2, SLC9A7, UNC79, CD74, CUL5, NUDT9, TMEM234, TNFRSF19, ENAH, UBE2H, CAAP1, PSMD1, COPS5, SLC30A5, DNAJB12, LIPA, NCEH1,
IFT140, ZFAND5, SLC38A4, THY1, NAPG, NME2, C1QL3, PDXK, THBS2, CCNDBP1, COMTD1, ANKRD46, MERTK, C8G, CPSF6, NINJ1, SCN1A, B3GALT6, UBE2Q1, TRIM9, CMTM3, WDR59, GPBP1, POLE4, EFCAB10,
SLITRK4, CSRNP3, PALLD, KIAA1143, IGFBP2, NSMAF, FGFR2, FARP1, GALNT2

Gene list: PMC6853299-pbio.3000476.s011.xlsx-Fig 4A-RA 812 Genes Expression Ratio In ZF And OF CREBZF
Study: PMC6853299
